Organism: Homo sapiens
Source: miEAA, GO Annotations indirect mature

microRNAs (329):
hsa-let-7a-5p, hsa-let-7b-5p, hsa-let-7c-5p, hsa-let-7e-5p, hsa-miR-1-3p, hsa-miR-103a-3p, hsa-miR-106a-3p, hsa-miR-106a-5p, hsa-miR-106b-5p, hsa-miR-10a-3p, hsa-miR-10a-5p, hsa-miR-124-3p, hsa-miR-1249-5p, hsa-miR-1251-3p, hsa-miR-1252-3p, hsa-miR-1273h-5p, hsa-miR-1275, hsa-miR-1277-5p, hsa-miR-1283, hsa-miR-1293, hsa-miR-1296-5p, hsa-miR-1299, hsa-miR-1303, hsa-miR-130a-3p, hsa-miR-130a-5p,
hsa-miR-130b-3p, hsa-miR-1321, hsa-miR-1322, hsa-miR-140-3p, hsa-miR-140-5p, hsa-miR-149-3p, hsa-miR-153-5p, hsa-miR-155-5p, hsa-miR-15a-5p, hsa-miR-15b-5p, hsa-miR-16-5p, hsa-miR-17-5p, hsa-miR-181a-2-3p, hsa-miR-181b-5p, hsa-miR-1827, hsa-miR-183-3p, hsa-miR-187-5p, hsa-miR-1910-3p, hsa-miR-1911-5p, hsa-miR-192-5p, hsa-miR-193a-5p, hsa-miR-193b-5p, hsa-miR-195-5p, hsa-miR-19b-3p, hsa-miR-205-5p,
hsa-miR-206, hsa-miR-20a-5p, hsa-miR-20b-5p, hsa-miR-21-5p, hsa-miR-2110, hsa-miR-215-5p, hsa-miR-219a-2-3p, hsa-miR-219b-3p, hsa-miR-221-3p, hsa-miR-222-3p, hsa-miR-2277-3p, hsa-miR-2278, hsa-miR-2355-5p, hsa-miR-23a-3p, hsa-miR-23b-3p, hsa-miR-23c, hsa-miR-24-3p, hsa-miR-2467-3p, hsa-miR-2681-5p, hsa-miR-26b-5p, hsa-miR-27a-3p, hsa-miR-27b-3p, hsa-miR-296-3p, hsa-miR-296-5p, hsa-miR-301a-3p,
hsa-miR-301b-3p, hsa-miR-302a-3p, hsa-miR-302a-5p, hsa-miR-302b-3p, hsa-miR-302c-3p, hsa-miR-302d-3p, hsa-miR-302e, hsa-miR-3065-5p, hsa-miR-30a-5p, hsa-miR-30b-3p, hsa-miR-30c-2-3p, hsa-miR-31-3p, hsa-miR-3123, hsa-miR-3150a-3p, hsa-miR-3156-3p, hsa-miR-3161, hsa-miR-3170, hsa-miR-3189-5p, hsa-miR-3194-3p, hsa-miR-32-5p, hsa-miR-320a-3p, hsa-miR-329-3p, hsa-miR-335-5p, hsa-miR-33a-5p, hsa-miR-34a-5p,
hsa-miR-3609, hsa-miR-3612, hsa-miR-3613-3p, hsa-miR-3616-5p, hsa-miR-362-3p, hsa-miR-3646, hsa-miR-3660, hsa-miR-3662, hsa-miR-3666, hsa-miR-3668, hsa-miR-3674, hsa-miR-3689a-3p, hsa-miR-3689b-3p, hsa-miR-3689c, hsa-miR-3689d, hsa-miR-372-3p, hsa-miR-373-3p, hsa-miR-374b-3p, hsa-miR-375-3p, hsa-miR-376a-2-5p, hsa-miR-378a-3p, hsa-miR-383-3p, hsa-miR-3912-3p, hsa-miR-3927-3p, hsa-miR-3935,
hsa-miR-3941, hsa-miR-3944-5p, hsa-miR-409-5p, hsa-miR-424-5p, hsa-miR-4271, hsa-miR-4284, hsa-miR-4295, hsa-miR-4301, hsa-miR-431-5p, hsa-miR-4311, hsa-miR-4323, hsa-miR-4327, hsa-miR-4423-5p, hsa-miR-4436b-5p, hsa-miR-4450, hsa-miR-4452, hsa-miR-4483, hsa-miR-450a-2-3p, hsa-miR-4510, hsa-miR-4511, hsa-miR-4525, hsa-miR-4526, hsa-miR-454-3p, hsa-miR-454-5p, hsa-miR-455-3p,
hsa-miR-4643, hsa-miR-466, hsa-miR-4662a-5p, hsa-miR-4665-5p, hsa-miR-4668-3p, hsa-miR-4672, hsa-miR-4690-3p, hsa-miR-4695-5p, hsa-miR-4698, hsa-miR-4716-3p, hsa-miR-4723-5p, hsa-miR-4725-3p, hsa-miR-4728-5p, hsa-miR-4729, hsa-miR-4732-5p, hsa-miR-4739, hsa-miR-4747-5p, hsa-miR-4756-5p, hsa-miR-4773, hsa-miR-4777-5p, hsa-miR-4781-3p, hsa-miR-4789-3p, hsa-miR-4795-5p, hsa-miR-4796-3p, hsa-miR-4804-3p,
hsa-miR-483-5p, hsa-miR-484, hsa-miR-491-5p, hsa-miR-497-5p, hsa-miR-5003-3p, hsa-miR-5010-5p, hsa-miR-504-3p, hsa-miR-5089-3p, hsa-miR-513a-5p, hsa-miR-518d-5p, hsa-miR-518e-5p, hsa-miR-518f-5p, hsa-miR-5196-5p, hsa-miR-519a-3p, hsa-miR-519a-5p, hsa-miR-519b-3p, hsa-miR-519b-5p, hsa-miR-519c-3p, hsa-miR-519c-5p, hsa-miR-519d-3p, hsa-miR-520a-3p, hsa-miR-520b-3p, hsa-miR-520c-3p, hsa-miR-520c-5p, hsa-miR-520d-3p,
hsa-miR-520e-3p, hsa-miR-522-5p, hsa-miR-523-5p, hsa-miR-526a-5p, hsa-miR-526b-3p, hsa-miR-532-5p, hsa-miR-545-3p, hsa-miR-548ae-3p, hsa-miR-548ah-3p, hsa-miR-548ah-5p, hsa-miR-548aj-3p, hsa-miR-548aj-5p, hsa-miR-548am-3p, hsa-miR-548aq-3p, hsa-miR-548as-3p, hsa-miR-548b-3p, hsa-miR-548c-3p, hsa-miR-548f-5p, hsa-miR-548g-5p, hsa-miR-548j-3p, hsa-miR-548p, hsa-miR-548v, hsa-miR-548x-3p, hsa-miR-548x-5p, hsa-miR-5579-3p,
hsa-miR-5582-3p, hsa-miR-5584-5p, hsa-miR-5585-3p, hsa-miR-5682, hsa-miR-5685, hsa-miR-5689, hsa-miR-5698, hsa-miR-570-3p, hsa-miR-573, hsa-miR-577, hsa-miR-585-5p, hsa-miR-590-5p, hsa-miR-603, hsa-miR-605-5p, hsa-miR-607, hsa-miR-6077, hsa-miR-6127, hsa-miR-6128, hsa-miR-6129, hsa-miR-613, hsa-miR-6130, hsa-miR-6133, hsa-miR-6134, hsa-miR-625-5p, hsa-miR-627-3p,
hsa-miR-6499-3p, hsa-miR-650, hsa-miR-6501-5p, hsa-miR-6508-5p, hsa-miR-6509-3p, hsa-miR-6511a-5p, hsa-miR-6516-5p, hsa-miR-655-5p, hsa-miR-661, hsa-miR-665, hsa-miR-6735-3p, hsa-miR-6742-5p, hsa-miR-6750-5p, hsa-miR-6751-5p, hsa-miR-6763-5p, hsa-miR-6779-5p, hsa-miR-6780a-5p, hsa-miR-6780b-5p, hsa-miR-6785-5p, hsa-miR-6792-5p, hsa-miR-6794-5p, hsa-miR-6797-5p, hsa-miR-6799-5p, hsa-miR-6803-5p, hsa-miR-6804-5p,
hsa-miR-6807-5p, hsa-miR-6815-5p, hsa-miR-6822-3p, hsa-miR-6822-5p, hsa-miR-6825-5p, hsa-miR-6831-5p, hsa-miR-6832-5p, hsa-miR-6838-5p, hsa-miR-6840-3p, hsa-miR-6851-5p, hsa-miR-6855-5p, hsa-miR-6857-5p, hsa-miR-6865-5p, hsa-miR-6866-5p, hsa-miR-6868-3p, hsa-miR-6869-5p, hsa-miR-6870-5p, hsa-miR-6871-5p, hsa-miR-6881-5p, hsa-miR-6883-3p, hsa-miR-6883-5p, hsa-miR-6890-5p, hsa-miR-6894-5p, hsa-miR-7-1-3p, hsa-miR-7-2-3p,
hsa-miR-7-5p, hsa-miR-708-5p, hsa-miR-7106-5p, hsa-miR-7109-5p, hsa-miR-7111-5p, hsa-miR-7160-3p, hsa-miR-7161-3p, hsa-miR-744-3p, hsa-miR-760, hsa-miR-769-5p, hsa-miR-7847-3p, hsa-miR-7852-3p, hsa-miR-7977, hsa-miR-8057, hsa-miR-8063, hsa-miR-8067, hsa-miR-8084, hsa-miR-8089, hsa-miR-8485, hsa-miR-875-3p, hsa-miR-877-5p, hsa-miR-889-3p, hsa-miR-922, hsa-miR-92a-1-5p, hsa-miR-92a-2-5p,
hsa-miR-92a-3p, hsa-miR-92b-3p, hsa-miR-93-5p, hsa-miR-98-5p

microRNA set: mRNA 3'-end processing (GO:0031124)
